Gene list: SNF2-related, N-terminal domain
Species: Saccharomyces cerevisiae
Database: YeastEnrichr library InterPro Domains 2019
Set type: genes whose proteins contain a domain or belong to a family

Genes (17):
RAD26 INO80 ISW1 STH1 ULS1 RDH54 FUN30 SNF2 MOT1 RAD5 CHD1 SWR1 RAD54 ISW2 IRC20 IRC5 RAD16
